Organism: Arabidopsis thaliana
Source: Gene Ontology annotations
Aspect: molecular function
Evidence codes: EXP inferred from experiment; IEA electronic annotation; IMP mutant phenotype

Genes annotated directly (4):
- AT1G80950 (Phospholipid/glycerol acyltransferase family protein): enables, EXP PMID:19445718; EXP PMID:28408542; IEA
- AT2G45670 (calcineurin B subunit-like protein): enables, EXP PMID:19445718; EXP PMID:28408542; IEA
- LPLAT1 (MBOAT (membrane bound O-acyl transferase) family protein): enables, EXP PMID:18154737; EXP PMID:24189065; IEA
- LPLAT2 (MBOAT (membrane bound O-acyl transferase) family protein): enables, EXP PMID:18154737; IMP PMID:22233193; EXP PMID:24189065; IEA

GO term: 1-acylglycerophosphocholine O-acyltransferase activity
Catalysis of the reaction: 1-acyl-sn-glycero-3-phosphocholine + acyl-CoA = phosphatidylcholine + CoA.
Identifier: GO:0047184
Parent terms: is a acyltransferase activity, transferring groups other than amino-acyl groups
